# single strand break repair

Organism: Macaca mulatta
Source: Gene Ontology annotations
Aspect: biological process
Evidence codes: IBA biological aspect of ancestor; IEA electronic annotation

The repair of single strand breaks in DNA. Repair of such breaks is mediated by the same enzyme systems as are used in base excision repair.

Genes annotated directly (2):
- APTX (aprataxin): involved in, IEA; IBA
- PNKP (polynucleotide kinase 3'-phosphatase): involved in, IBA

Genes annotated directly: involved in, IEA (11):
APLF, ERCC6, ERCC8, LIG4, NEIL3, PARP1, SIRT1, TDP1, TNP1, XNDC1, XRCC1

Identifier: GO:0000012
Parent terms: is a DNA repair
